microRNA set: NONHSAG015511
Species: Homo sapiens
Database: miEAA, NPInter precursor

microRNAs (3):
- hsa-mir-196a-2
- hsa-mir-216b
- hsa-mir-98
